Organism: Homo sapiens
Source: Harmonizome dataset HPO Gene-Disease Associations
Set type: phenotype
Association: gene-phenotype associations by mapping disease genes to disease phenotypes
Measurement: association by data aggregation

Genes (16):
DNA2, FGFR2, CEP57, TRPV4, CREBBP, MAGEL2, IDS, SOD1, HRAS, NFIX, NDN, IDUA, GNE, AHDC1, SNRPN, SKI

Gene list: sleep apnea
A sleep disorder characterized by repeated cessation and commencing of breathing that repeatedly disrupts sleep. (Human Disease Ontology, DOID_0050847)
Link: http://compbio.charite.de/hpoweb/showterm?id=HP:0010535
